Organism: Homo sapiens
Source: Probes & Drugs

Targets (14):
- CDK1 (cyclin dependent kinase 1): biochemical pActivity 6.52
- CA9 (carbonic anhydrase 9): biochemical pActivity 8.08
- NNT (nicotinamide nucleotide transhydrogenase): inhibitor; biochemical pActivity 5.89
- CCNA2 (cyclin A2): biochemical pActivity 7.52
- GRK2 (G protein-coupled receptor kinase 2): inhibitor; biochemical pActivity 5.73
- CDK6 (cyclin dependent kinase 6): inhibitor; biochemical pActivity 5.64
- CA1 (carbonic anhydrase 1): biochemical pActivity 5.74
- CA12 (carbonic anhydrase 12): biochemical pActivity 7.92
- FLT3 (fms related receptor tyrosine kinase 3): inhibitor; biochemical pActivity 5.96
- CA2 (carbonic anhydrase 2): biochemical pActivity 7.45
- NQO1 (NAD(P)H quinone dehydrogenase 1): inhibitor; biochemical pActivity 5.73
- CDK2 (cyclin dependent kinase 2): inhibitor; biochemical pActivity 7.37
- CAMK4 (calcium/calmodulin dependent protein kinase IV): inhibitor; biochemical pActivity 5.88
- MAP2K1 (mitogen-activated protein kinase kinase 1): inhibitor; biochemical pActivity 5.7

Compound: GW280670X
